# neurodevelopmental disorder with progressive spasticity and brain abnormalities

Organism: Danio rerio
Source: Alliance of Genome Resources disease annotations
Evidence codes: IEA electronic annotation

An autosomal recessive intellectual developmental disorder characterized by global developmental delay with moderate to severely impaired intellectual development, poor or absent speech, hypotonia, and delayed walking or inability to walk that has material basis in homozygous or compound heterozygous mutation in the EEFSEC gene on chromosome 3q21.

Associated genes (1):
- eefsec (eukaryotic elongation factor, selenocysteine-tRNA specific): implicated via orthology, IEA based on EEFSEC (Hsa)

Identifier: DOID:0070816
Synonyms: NEDPSB
Parent terms: is a autosomal recessive intellectual developmental disorder; is a Nervous System Malformations; is a Muscle Spasticity
